Organism: Homo sapiens
Source: Enrichr library Rare Diseases AutoRIF Gene Lists
Set type: genes associated with a disease
Resource: https://amp.pharm.mssm.edu/geneshot/

Genes (125):
ABCA1, ABO, ACE, AGA, AIF1, ANG, APOE, APP, APTX, ASAH1, BCKDHB, BCR, BDNF, BECN1, BORA, C2, CA1, CA2, CAD, CASP1, CASP3, CCK, CCL2, CCL3, CCL4,
CCR1, CCR2, CD19, CD1D, CD34, CD4, CD40, CD46, CD68, CFTR, COL1A2, COL4A5, CTNS, CX3CR1, CXCL13, CXCL5, CXCR4, ELK4, ELOVL4, ERG, FAS, FOS, GAL, GBA1, GBA2,
GFAP, GLA, GM2A, HEBP1, HEXA, HEXB, HHEX, HP, IFNAR1, IGF2R, IL15, JAK2, KIN, KIT, LIF, LPA, M6PR, MAL, MIP, MLH1, MPI, MSN, MTOR, NAGA, NAGS,
NBN, NDP, NES, NEU3, NFE2L2, NMS, NOS2, NPC1, NPC2, NUCLEOLIN, OTC, PAH, PDGFRB, PER1, PGD, PHEX, PKD2, PKHD1, POU4F1, PRKN, PSAP, PSD, PTGS2, PTH, RYR1,
RYR2, RYR3, SH3TC2, SHD, SLPI, SMARCAL1, SMPD1, SMPDL3B, SNCA, SNCB, SP1, SPARC, SPHK1, SPR, SPRR2D, STAR, STAT3, STRADA, TAT, TG, THY1, TNF, TSPO, UCHL1, UGCG

Set: Sandhoff disease
